Organism: Homo sapiens
Source: Harmonizome dataset HPO Gene-Disease Associations
Set type: phenotype
Association: gene-phenotype associations by mapping disease genes to disease phenotypes
Measurement: association by data aggregation

Genes (65):
ACSL4 ACVRL1 ADAMTS13 AGGF1 AGXT AMMECR1 APOA1 APRT CARD9 CD2AP CFH CFHR5 CLCN5 CLDN16 CLDN19 CLEC7A COL3A1 COL4A1 COL4A3 COL4A4 COL4A5 CTLA4 CTNS DIS3L2 DNASE1L3
ENG FAN1 FGA FN1 GATA3 GBA1 GDF2 GLA H19 HBB HLA-DPB1 HMOX1 HPRT1 IL17F IL17RA KCNE5 LAMB2 LMNB2 LMX1B LPIN2 LYZ MMACHC MYH9 MYO1E OCRL
POU6F2 PRTN3 PTPN22 SCARB2 SLC37A4 SLITRK6 SMAD4 STAT1 TRAF3IP2 TREX1 TSC1 TSC2 UMPS WT1 YAP1

Gene list: hematuria
The presence of blood in the urine. Hematuria may be gross hematuria (visible to the naked eye) or microscopic hematuria (detected by dipstick or microscopic examination of the urine). (Human Phenotype Ontology, HP_0000790)
Link: http://compbio.charite.de/hpoweb/showterm?id=HP:0000790
